GO term: histone H4K5 acetyltransferase activity
Species: Mus musculus
Database: Gene Ontology annotations
Description: Catalysis of the reaction: acetyl-CoA + histone H4 L-lysine (position 5) = CoA + histone H4 N6-acetyl-L-lysine (position 5).
Identifier: GO:0043995
Synonyms: histone acetylase activity (H4-K5 specific); histone acetyltransferase activity (H4-K5 specific); histone lysine N-acetyltransferase activity (H4-K5 specific)
Parent terms: is a histone H4 acetyltransferase activity
Aspect: molecular function
Evidence codes: IEA electronic annotation; ISO sequence orthology; ISS sequence or structural similarity

Genes annotated directly (11):
- Kat8 (K(lysine) acetyltransferase 8): contributes to, ISS; IEA; ISO | enables, ISS; ISO
- Kat7 (K(lysine) acetyltransferase 7): enables, ISS; IEA; ISO
- Brpf1 (bromodomain and PHD finger containing, 1): contributes to, ISO
- Meaf6 (MYST/Esa1-associated factor 6): contributes to, ISS; IEA; ISO
- Brpf3 (bromodomain and PHD finger containing, 3): contributes to, IEA; ISO
- Jade2 (jade family PHD finger 2): enables, ISS; ISO
- Ing3 (inhibitor of growth family, member 3): enables, IEA
- Jade1 (jade family PHD finger 1): contributes to, ISS; IEA; ISO
- Brd1 (bromodomain containing 1): contributes to, IEA; ISO
- Kat6a (K(lysine) acetyltransferase 6A): enables, ISS; ISO
- Ing4 (inhibitor of growth family, member 4): contributes to, ISS; IEA; ISO
